Set: Goldenhar disease
Species: Homo sapiens
Database: Enrichr library Rare Diseases AutoRIF ARCHS4 Predictions
Set type: genes associated with a disease
Resource: https://amp.pharm.mssm.edu/geneshot/

Genes (200):
ABL1, ACAP3, ADAMTS7, ADCY6, ADD1, ADGRB2, ADGRL1, AGAP1, AGAP3, AKT1, AKT1S1, AMOTL1, ANKRD52, AP2B1, AP3D1, APP, ARF3, ARHGAP35, ARHGEF11, ARHGEF17, ARHGEF25, ATN1, ATP2A2, ATXN7L3, B4GALNT4,
B4GALT2, BAG6, BCAR1, BTBD2, CARM1, CCAR2, CD276, CD81, CDC42BPB, CDK16, CELSR2, CENPB, CEP170B, CHD4, CHERP, CHPF, CIC, CLIP2, CLPTM1, CNOT12, CSNK1E, CTIF, CTNNA1, CUEDC1, DAB2IP,
DAG1, DAPK3, DBN1, DCTN1, DDB1, DDR1, DGCR2, DVL1, DVL3, DYNC1H1, DYNLL2, EEF2, EFEMP2, EIF4G1, EPHB4, ERF, EXOC7, FAM168A, FAM168B, FBXL19, FKBP10, FSCN1, GANAB, GCN1, GDI1,
GGT7, GIT1, GNB1, GPC1, GPR107, GRINA, GTF3C1, HCFC1, HDLBP, HS6ST1, ILF3, INPPL1, INTS1, ITGB5, KDM5C, KHSRP, KIF1C, KIRREL1, KLC2, LAMB2, LAMC1, LLGL1, LMNB2, LRP1, LSS,
LZTS2, MAP4, MEGF8, MFN2, MINK1, MLLT1, MPRIP, MRC2, MTCL2, MTSS2, MYO1C, NACC1, NACC2, NCOR2, NCS1, NDST1, NELFB, NFATC4, NFE2L1, NFIX, NLGN2, NUMA1, PHLDB1, PIK3R2, PIP5K1C,
PKD1, PLCG1, PLEKHM2, PLXNA1, PLXNB2, POFUT2, PRKACA, PRR12, PRRC2A, PRRC2B, PTK7, PTMS, PTPA, PTPN23, PTPRS, RAB11FIP5, RAD23B, RAI1, RANGAP1, RNF187, RPS6KA2, RUSC2, SASH1, SBF1, SCAF1,
SCARF2, SCRIB, SEC61A1, SELENON, SERPINH1, SH3BP4, SH3PXD2A, SH3PXD2B, SIN3B, SKI, SLC12A4, SLC25A23, SLC39A7, SLC4A2, SMARCD1, SMG5, SNX33, SORBS3, SPTAN1, SPTBN2, SREBF2, STK25, STRN4, SUPT6H, SYNGAP1,
TAOK2, TBC1D16, TBC1D9B, TEAD1, TEAD2, TIMP2, TMEM184B, TMEM63B, TNPO2, TOM1L2, TRIM28, TRIO, TSPAN9, TTYH3, UBA1, UBFD1, UPF1, USP5, WIZ, YWHAG, ZBTB12, ZBTB47, ZC3H7B, ZCCHC24, ZNF358
